PITX2 (paired like homeodomain 2)
Homo sapiens, ChEA3 tissue library, adipose

Content: genes co-expressed with the factor in samples of this tissue

Co-expressed genes (300):
RCOR2 TOR1B PDXP ASPHD2 PCDHB5 DTYMK PLPPR3 KRT8P12 RP11-561B11.2 TAF5 GOT1 RBM14-RBM4 QSOX2 ZNF329 SNORC RNF121 COL4A6 SAMD5 RP11-20I23.1 CYB5R2 FRG1EP ANXA2P2 XXBAC-B562F10.11 MAFA HNRNPA1P4
LBX2 VWA5B2 ACTBP8 IFITM5 EIF1P3 EPHA10 RP11-420K14.9 PRPF38AP2 OR4K8P PIGFP2 STIL MAP3K12 FTH1P10 MYO3A RP11-87C12.2 H4C9 RP11-480I12.9 RITA1 CH17-184J24.1 ZNF80 POPDC1 CTD-3006G17.2 RP11-603J24.9 ANKUB1 CTD-3105H18.18
PTRH2 TEKT3 OLR1 PEX39 AHSP BLOC1S3 TICAM2 MXD3 MYCL MMAA ZDHHC16 PSMD9 ZNF257 OR5BK1P ESCO1 ZNF99 RP4-791C19.1 PLAA EIF3FP3 SIRAL1 BRD7P2 ABCC10 SCNN1A OSBPL7 STAP2
MOSPD1 RNF25 POC5 VPS26C SLC52A2 ZNF687 ACBD6 UBE2Q2P2 LILRA5 KCNMB3 TPRXL NRBF2 DNAJC2 OGFOD3 HRNR RIOK2 LRRTM2 TRPV3 ZSWIM9 CASP3 FLT3LG PYCARD SPTBN4 SUFU BBS9
ETNK2 EXTL3 CDYL RPS6KA4 TMCC2 SBK1 PON3 RP11-47I22.4 ALDH18A1 ORMDL2 CNIH4 ABCF2 ATXN7L3 H2BC9 BLOC1S2 ZBTB48 NEK8 CDH12 WDR89 DNAJC9 SLC10A5 MAN1B1 TTPAL CNST SLC37A3
ZDHHC5 CNPY2 RHEX COMT SEPTIN1 CDC42P6 TUSC3 UHRF1 ATG12 GALNT2 NAT14 SMIM15 BTBD19 UBE2O MAGED4 RPP14 AP2A1 NCDN TTC21A ARMH3 MRPL55 DISP2 CHPF SLC18A2 PIK3R2
RUBCNL MAGED1 KRI1 UGGT1 IGF2BP1 P3H1 SLC9D1 PHB2 TRIM35 NT5DC2 GYG1 MAGED4B TRAF4 STARD4 DFFA SQLE PHACTR1 GTF2E2 RPTOR B3GNT9 PYCR1 RCCD1 CHPF2 FGD6 GPC1
XXYLT1 FZD2 RP11-359E7.3 NPW TMEM198 DDOST TENT5B IDH2 SPPL2B G6PD COPS8 KIAA1614 CRKL MINAR1 BIVM-ERCC5 MARK2 RGP1 EMILIN1 H2AC6 IGF2BP3 GNPDA2 FOXD1 CFAP119 KLHL2 GPX8
SHISA4 NOMO1 RHBDL1 NSUN2 COL1A1 SLC35B2 ERCC1 YIPF3 COL5A2 FADS2 NCAPG2 GPSM1 MORC2 SEC61A1 ALKBH5 AMT ZNF497 NID2 GJD3 STT3B PRMT6 TSPYL1 SERPINH1 P3H4 ZFP69B
ARSJ BSDC1 ZNF425 BMP1 ERI2 CDKN2A TLCD1 GSK3B CREB3L1 PAICS CCDC8 CKAP4 NUDT11 AC004386.4 SIGMAR1 ZFP62 KLHL38 SLC2A12 WASF1 CERCAM COL1A2 PDZRN3 NRSN2 WLS SERINC2
CCT2 ATP6V1A RGS9BP AEN ZNF580 ZNF430 CPLANE2 SLC16A10 SSR4P1 FKBP10 TMED3 AP1S1 PCSK9 VAC14 SLC1A5 MAPK12 ZNF229 F2RL2 ZNF101 SPINDOC SOX12 TRAM2 FPR2 SH3PXD2A PPIF
PPM1G TMEM209 PRSS12 EMC10 B4GALNT4 PFN2 P3H3 MICA FOXC2 CCDC78 ZNF771 TNFRSF10B FAM53A CDK5 DNAJC4 POGLUT2 GRSF1 IGF2BP2 B3GALT6 GRIN2D COL5A1 PTK2B PCDHGB1 ELK1 ASIC1
